microRNA set: Dhx29
Species: Mus musculus
Database: miEAA, NPInter mature

microRNAs (12):
- mmu-miR-455-3p
- mmu-miR-680
- mmu-miR-1933-3p
- mmu-miR-202-3p
- mmu-miR-1971
- mmu-miR-300-3p
- mmu-miR-742-3p
- mmu-miR-1981-5p
- mmu-miR-1193-3p
- mmu-miR-493-3p
- mmu-miR-1191a
- mmu-miR-1930-5p
